# 76180-96-6

Organism: Homo sapiens
Source: DSigDB
Evidence: PubChem bioassay activity

Targets (1):
- AHR (aryl hydrocarbon receptor): Potency 4.6148 uM; AhR Potency (uM) 8.5275 uM
